SCML4 (Homo sapiens): relations recorded in MSigDB transcription factor motif sets

SCML4 has its expression controlled by ESR1; FOXO4; GATA1; NFIL3; PAX4; POU2F1; YY1.